Set: GOBP_REGULATION_OF_PROTEIN_LOCALIZATION_TO_CHROMATIN
Species: Homo sapiens
Database: MSigDB 2026.2.Hs, GO biological process
Description: regulation of protein localization to chromatin
Exact source: GO:1905634

Members (14):
AURKB LNCPRESS1 CDK2 JAK2 RNF4 VCPIP1 VCP SPI1 VRK1 PIAS4 CDK9 SETD2 SIRT6 PRKACA
